# respiratory electron transport chain

Organism: Xenopus tropicalis
Source: Gene Ontology annotations
Aspect: biological process
Evidence codes: IBA biological aspect of ancestor; IEA electronic annotation

A process in which a series of electron carriers operate together to transfer electrons from donors such as NADH and FADH2 to any of several different terminal electron acceptors to generate a transmembrane electrochemical gradient.

Genes annotated directly (7):
- COX1 (cytochrome c oxidase subunit I): involved in, IBA
- mt-co3: acts upstream of or within, IEA
- mt-cyb: acts upstream of or within, IEA
- ndufa5 (NADH:ubiquinone oxidoreductase subunit A5): acts upstream of or within, IEA | involved in, IBA
- ndufs4 (NADH:ubiquinone oxidoreductase subunit S4): involved in, IBA
- pm20d1 (peptidase M20 domain containing 1): acts upstream of or within, IEA
- sdhb (succinate dehydrogenase complex subunit B, iron sulfur (Ip)): involved in, IBA

Further genes annotated to more specific terms (50):
sdhaf2, ndufb9, cox7a1, mt-co2, cox6a1, sdha, ndufv2, cox7b, uqcrq, cox7a2l, cycs, ndufv1, LOC100127750, cox7a2, ndufc2, uqcrfs1, ndufs2, cox6c, cyc1, ndufv3, ndufs8, me1, ndufaf1, mt-nd4l, ndufs1,
ndufb8, cox5b.2, ndufa11, cox6a2, mt-nd4, ndufa7, cox6cl, mt-nd5, cox4i2, cox4i1, mt-nd2, uqcr11, uqcr10, ndufa8, cox5a, sdhc, cox7c, ndufb6, cox5b, ndufs6, sdhd, uqcrb, ndufa10, XB5730115, uqcrh

Identifier: GO:0022904
Synonyms: electron transfer
Parent terms: is a electron transport chain; part of cellular respiration
Child terms with annotated genes: aerobic electron transport chain (46); ATP synthesis coupled electron transport (52)
